# ZBED3 (zinc finger BED-type containing 3)

Organism: Homo sapiens
Source: ChEA3 tissue library, other lower GI
Content: genes co-expressed with the factor in samples of this tissue

Co-expressed genes (300):
UBE2V1, TMEM254, ULBP3, ZNF503, PLBD2, TSHZ1, SELENON, CREB3L1, CDC42EP3, FMN2, SCN8A, SLC7A4, OR7C1, SERHL2, PATL1, KLF17P2, ATF7, LTBP2, ATP6V0E2, SHC3, RP11-546M4.1, BAG3, ERMAP, RP11-730A19.9, CBS,
SLCO3A1, HCN2, CAMP, LOXL2, BDKRB2, SPINT3, ZNF750, WFS1, ZNF275, ARL2BP, NAA60, CYP2F2P, DPY19L2P5, TPP1, FBLN5, SLC43A1, VAX2, SPHK1, SPOCK1, ALDH1L2, LARP6, SLC6A9, MCMDC2, HSPB6, PRR12,
AMZ2, GJA3, TBCE, UBAP2L, EDA2R, TEX261, FXYD4, IKZF4, UNC5B, GRIN2A, RPL23AP2, FADS2, TULP3, ZBTB4, GLIS2, MAMLD1, ADRA1D, HTR1B, MYADM, KDELR3, SPDYE3, ANTXR1, RASL11B, RP4-631H13.6, SERINC4,
UBE2E3, FBXL7, DPPA2P4, MARCHF4, PSG5, CBR3, S1PR3, TFAP2C, ANO7L1, FOXD1, DUSP7, DLGAP4, CLIP3, CREB3L2, OGFRL1, SSC5D, NALF1, CUX1, CD99L2, GORASP2, TIMP2, RNF208, UBE2L3, PPM1AP1, MASP1,
ZNF174, RAB11FIP5, PCDHGA12, HS3ST3A1, SYPL2, CXCL17, SCD, SERTM2, SCGB1D2, EPN2, CRTC3, OLFML2A, BET1L, FGF11, ZMAT3, RP11-74C1.2, GS1-184P14.2, JAKMIP3, GLI2, FOXC1, SLC25A48, MED28P3, SH3BP5, CTC-281F24.5, KYAT1,
R3HDM2, TMED7-TICAM2, GBA1, BACE1, EOLA2, NR2F2, PCDHGA1, ZSWIM5P1, PCDHGB7, GNG11, GLRX2, TGFB1, NPIPA8, RP5-878I13.2, ETNK2, PRMT2IP, MBL1P, EHD2, WBP11, KCTD14, AC012065.5, RNF126, KIF26B, TGFBI, EOLA1,
MKX, CTD-2583A14.9, OR7E14P, GS1-114I9.3, CLSTN2, MRC2, DRAM1, APBA1, OR5H3P, SLC1A5, CDK2AP1, PEAR1, SYNJ2BP-COX16, STS, RP11-339B21.8, TK2, BASP1, CALD1, DCST1, BCL9L, KRT8P33, CDH13, LOX, FOLR1, ULBP2,
FOXL2NB, PSG1, NID1, Z97634.3, GLIS1, CTIF, SLC25A38, CH17-472G23.1, RPS26P15, PMS2P10, FBXW8, CHST2, C1QTNF9B, MFAP4, HSD17B6, RP11-1348G14.6, ARSF, FAM53C, RP11-212D19.4, SLCO5A1, RPL13AP5, MAGED1, SNRPCP13, IRX2-DT, ADM2,
OR2S1P, POM121B, GALNT2, MT1A, GDF1, RNF182, HOXD10, HCG9P5, FOXK2, RP11-252A24.8, CTB-60B18.22, ST6GALNAC4P1, PCOLCE, MTND1P11, CASTOR2, GPR176, NTN5, NAGLU, VAT1L, PIP5K1C, GABRA5, WNT5A, C11orf87, NTF4, ERVMER34-1,
TSPAN5, RP11-195F19.29, AC004057.1, MAGOH3P, IDS, FAM167A, NETO1, ADAMTS8, TSTD3P, CGB7, TNFRSF10D, HES7, MMP2, VASN, CITED2, CHPF, PDGFRB, DKK3, KCTD21, INHA, PIK3R2, AKIRIN2, SST, HOXA7, THBS2,
DHCR7, SPMAP2L, CMTM1, GNA12, ST7, FHL2, SLC46A2, MICD, CDH24, RPL21P39, HNRNPA1P59, MXRA7, OR2A4, GPNMB, GAL, PABPC1L2A, PCDHGB2, HLX, RAB1B, FKBP10, KRT23, AC013262.1, TRAM2, PDE7B, TESMIN,
DUOXA1, RP11-348H3.5, RP11-241I20.5, F2R, TSSK5P, CTB-88F18.3, SERGEF, RP11-294C11.9, FBXL22, COX5BP6, ZNF629, OR8A1, ARHGAP23, RP11-529H20.3, FGF7, SALL2, ZNF341, ZNF579, IRX2, FAM131C, ATN1, C10orf143, DPY19L2P3, ALKBH6, PRRX1
